# Golgi stack

Organism: Homo sapiens
Source: Gene Ontology annotations
Aspect: cellular component
Evidence codes: IBA biological aspect of ancestor; IDA direct assay; IEA electronic annotation; ISS sequence or structural similarity; TAS traceable author statement

The set of thin, flattened membrane-bounded compartments, called cisternae, that form the central portion of the Golgi complex. The stack usually comprises cis, medial, and trans cisternae; the cis- and trans-Golgi networks are not considered part of the stack.

Genes annotated directly (24):
- RAB34 (RAB34, member RAS oncogene family): located in, IDA PMID:17881736
- OCRL (OCRL inositol polyphosphate-5-phosphatase): located in, TAS PMID:1840503
- NSF (N-ethylmaleimide sensitive factor, vesicle fusing ATPase): is active in, IBA | located in, ISS
- VRK1 (VRK serine/threonine kinase 1): located in, IDA PMID:19103756
- RAB14 (RAB14, member RAS oncogene family): located in, ISS
- ZFYVE1 (zinc finger FYVE-type containing 1): located in, IDA PMID:11256955; IEA
- GOLGA7 (golgin A7): is active in, IBA | located in, IDA PMID:14522980
- TRAPPC4 (trafficking protein particle complex subunit 4): located in, IEA; ISS PMID:11018053
- PLK3 (polo like kinase 3): located in, IDA PMID:14980500
- MGAT4B (alpha-1,3-mannosyl-glycoprotein 4-beta-N-acetylglucosaminyltransferase B): is active in, IBA
- CLN3 (CLN3 lysosomal/endosomal transmembrane protein, battenin): located in, IDA PMID:15240864; IEA
- MARCHF9 (membrane associated ring-CH-type finger 9): is active in, IBA | located in, IDA PMID:14722266; IEA
- GALNT2 (polypeptide N-acetylgalactosaminyltransferase 2): located in, IDA PMID:9852147
- LPCAT2 (lysophosphatidylcholine acyltransferase 2): located in, ISS; IEA
- MGAT4D (MGAT4 family member D): is active in, IBA | located in, IEA
- RAB27B (RAB27B, member RAS oncogene family): located in, IDA PMID:19966785
- MGAT4A (alpha-1,3-mannosyl-glycoprotein 4-beta-N-acetylglucosaminyltransferase A): is active in, IBA
- USO1 (USO1 vesicle transport factor): is active in, IBA
- GOLGB1 (golgin B1): located in, TAS PMID:7691276
- AKAP9 (A-kinase anchoring protein 9): is active in, IBA | located in, IDA PMID:19242490
- TMBIM4 (transmembrane BAX inhibitor motif containing 4): located in, IDA PMID:17319741
- MARCHF4 (membrane associated ring-CH-type finger 4): is active in, IBA | located in, IDA PMID:14722266; IEA
- COG2 (component of oligomeric golgi complex 2): located in, IDA PMID:7962052
- RAB30 (RAB30, member RAS oncogene family): located in, TAS PMID:9792283

Genes annotated directly: located in, IEA (15):
- NSFL1C (NSFL1 cofactor)
- SULF1 (sulfatase 1)
- ARAP1 (ArfGAP with RhoGAP domain, ankyrin repeat and PH domain 1)
- CLIP3 (CAP-Gly domain containing linker protein 3)
- MBTPS1 (membrane bound transcription factor peptidase, site 1)
- LYPLA2 (lysophospholipase 2)
- DNMBP (dynamin binding protein)
- BET1L (Bet1 golgi vesicular membrane trafficking protein like)
- ARSL (arylsulfatase L)
- VCPIP1 (valosin containing protein interacting protein 1)
- SULF2 (sulfatase 2)
- MGAT2 (alpha-1,6-mannosyl-glycoprotein 2-beta-N-acetylglucosaminyltransferase)
- TOM1L1 (target of myb1 like 1 membrane trafficking protein)
- RASIP1 (Ras interacting protein 1)
- GBF1 (golgi brefeldin A resistant guanine nucleotide exchange factor 1)

Further genes annotated to more specific terms (113):
MAN2A1, SGMS1, LYSET, PITPNM1, GGTA1, GOLGA8M, SCFD1, GOLGA8H, GOLGA8R, GAL3ST3, ST3GAL3, LLGL1, GOLPH3, GOLGA8A, B4GALT6, GPHRB, RAB21, GOLGA6C, SORT1, A3GALT2, FUT3, STX16, FUT7, GOLT1A, PSENEN,
CHPF2, CANT1, FUT5, SLC30A5, GOLGA5, NAGPA, GOLGA8J, ST6GAL2, GOLGA8T, SLC30A7, TMEM59, TMEM87B, GCNT1, SMPD3, YIPF1, GOLGA8DP, TMED2, B4GALNT3, INPP5E, NSG2, ZDHHC14, B4GALT2, TMED3, GOLGA8Q, SORL1,
CHPF, ATL1, GALNT1, ST6GAL1, GOLGA8K, UXS1, SAR1B, ATP2C1, B4GALNT4, GOSR1, MGAT3, GAL3ST2, GOLPH3L, HID1, TMEM115, FUT4, B4GALT3, SAR1A, HLA-A, B3GALT6, MOB4, FUT2, B4GALT7, GPHRA, ASAP2,
GCC1, COG3, CHSY1, GOLGA8B, B4GALT5, TMEM87A, GALNT3, XYLT1, FUT6, GAL3ST4, GOLGA8IP, HACE1, CSGALNACT1, FUT1, CHSY3, GOLIM4, GOLGA8S, GOLGA8CP, YIPF2, GOLGA6A, NECAB3, NSG1, ST3GAL1, APH1A, FUT8,
GOLGA2, ST3GAL4, ST3GAL2, ACP3, ABO, GOLGA6D, GOLGA6B, B4GALT1, GOLGA3, YIPF6, GOLGA8N, GOLGA8O, CSGALNACT2

Identifier: GO:0005795
Synonyms: Golgi cisternae
Parent terms: is a Golgi apparatus subcompartment
Child terms with annotated genes: Golgi cisterna (117)
